GO term: rRNA base methylation
Species: Xenopus laevis
Database: Gene Ontology annotations
Description: The addition of a methyl group to an atom in the nucleoside base portion of a nucleotide residue in an rRNA molecule.
Identifier: GO:0070475
Parent terms: is a rRNA methylation
Child terms with annotated genes: rRNA (guanine-N7)-methylation (1)
Aspect: biological process
Evidence codes: IEA electronic annotation

Genes annotated directly (3):
- emg1.L (EMG1 N1-specific pseudouridine methyltransferase L homeolog): acts upstream of or within, IEA
- nsun5.L (NOP2/Sun RNA methyltransferase 5 L homeolog): acts upstream of or within, IEA
- emg1.S (EMG1 N1-specific pseudouridine methyltransferase S homeolog): acts upstream of or within, IEA

Further genes annotated to more specific terms (1):
bud23.L
